Organism: Homo sapiens
Source: DSigDB
Evidence: PubChem bioassay activity

Targets (8):
- PABPC1 (poly(A) binding protein cytoplasmic 1)
- GSTO1 (glutathione S-transferase omega 1)
- BCL2L1 (BCL2 like 1)
- BAZ2B (bromodomain adjacent to zinc finger domain 2B): Potency 12.5893 uM
- POLB (DNA polymerase beta): Potency 3.1623 uM
- MCL1 (MCL1 apoptosis regulator, BCL2 family member)
- EIF4H (eukaryotic translation initiation factor 4H)
- PLA2G7 (phospholipase A2 group VII)

Compound: Sanclomycine
